Gene set: Somatomedin B domain
Species: Homo sapiens
Database: Harmonizome dataset InterPro Predicted Protein Domain Annotations
Link: https://www.ebi.ac.uk/interpro/entry/IPR001212
Set type: protein domain
Association: protein-protein domain associations by sequence similarity to domain signatures
Measurement: association by computational motif search

Genes (10):
SUSD2 VTN ENPP2 PRG4 ENPP1 TINAG ENDOU SBSPON TINAGL1 ENPP3
